Organism: Homo sapiens
Source: Gene Ontology annotations
Aspect: molecular function
Evidence codes: IBA biological aspect of ancestor; IDA direct assay; IEA electronic annotation

Genes annotated directly (2):
- SIRT5 (sirtuin 5): enables, IDA PMID:21908771; IDA PMID:22076378; IDA PMID:24140062; IDA PMID:24703693; 3 more
- SIRT7 (sirtuin 7): enables, IDA PMID:27436229; IBA; IEA

GO term: protein-succinyllysine desuccinylase activity
Catalysis of the reaction: N(6)-succinyl-L-lysyl-[protein] + NAD+ + H2O = 2''-O-succinyl-ADP-D-ribose + nicotinamide + L-lysyl-[protein].
Identifier: GO:0036055
Synonyms: peptidyl-succinyllysine desuccinylase activity
Parent terms: is a NAD-dependent protein lysine deacylase activity
